# GOBP_DOUBLE_STRAND_BREAK_REPAIR_INVOLVED_IN_MEIOTIC_RECOMBINATION

Organism: Homo sapiens
Source: MSigDB 2026.2.Hs, GO biological process

double-strand break repair involved in meiotic recombination

Members (12):
HSF2BP ZSWIM7 BRIP1 PRDM9 BRME1 RAD51 FIGNL1 FIRRM FANCD2 SPIDR BRCA2 DMC1

Exact source: GO:1990918
